Gene list: 15831697-TableS2
Species: Homo sapiens
Database: Harmonizome dataset GeneSigDB Published Gene Signatures
Study: PMID:15831697
Link: http://genesigdb.org/genesigdb/signaturedetail.jsp?signatureId=15831697-TableS2
Set type: PubMedID
Association: gene-PubMedID associations by PubMedID of publication reporting gene signature
Measurement: association by data aggregation

Genes (324):
MAP2K3, HOXA11, HOXA10, ADO, FAM110B, IL2RG, INPP4B, AGTPBP1, MIR3187, CDC6, CDKN2C, STK32B, FTO, STOM, HMMR, LRIG1, HLA-DPA1, DPYSL3, HOXA1, PLXNC1, HOXB3, HOXA5, CTNNA1, JAG1, LAMB2,
CIITA, IFITM2, MTMR9, BLVRB, TPX2, HLA-DRA, MCM4, PIP5K1B, PRR5L, BAALC, H2AC19, NPR3, HADH, CLU, IFITM1, RAB38, DTYMK, NAB2, FKBP1B, CDKN3, RTL8A, BCL10, LMNA, ADAM17, RSAD2,
COL4A5, H2BC6, KRT18, PBX2, SNX10, DHFR, LTB, KCNIP2, F13A1, H2BC12, TGIF2, MTARC2, POLD1, TSPAN13, C3AR1, IP6K1, MLLT3, GPA33, TRIB2, IRX5, SELENOP, TFDP1, NCAPH, GYPA, EVL,
IGFBP7, TBL2, COCH, CDC20, CD34, SCHIP1, MICAL1, AGXT, HOXB9, SGPL1, KIF4A, TK1, MAN1A1, DUT, MN1, RGS10, GPX7, ZCCHC2, DLGAP5, RHOBTB3, HOXB2, CD96, NFE2L3, DSC2, CD200,
TLR4, ATP6V1B2, ANK1, SRD5A1, ITGA5, HMGN3, TUBG1, MSMO1, ABCC6P2, SPATA6, TRIM32, HLA-DRB5, RAB13, WDR62, TYMS, NXT2, LUM, SERPINI1, CD38, IGFBP2, SEMA4C, GSTM3, UBE2C, KIAA0930, KIF2C,
PAK6, RRBP1, NAALADL1, S100B, GNB5, GET3, GYPC, POLE2, ADISSP, SYNGR1, ITGA9, PITPNC1, KYNU, FOXC1, PROM1, CPA3, MTHFD1, LY86, TNFRSF14, FZD7, KIFC1, HOXA6, RPS6KA2, ZNF580, ARL2,
ASB9, OTULINL, EPB41L3, ACVR1B, ENDOD1, USP13, ITM2C, PCDH9, DLG5, NGLY1, MACO1, PALM2AKAP2, CCNA2, CTNND1, HLA-DMA, STRA13, TMBIM1, SCYL3, WDFY3, SPARC, LAPTM4B, NUP210, ECHDC2, CDC42BPB, AQP3,
MECR, ICA1, TOM1L1, EGFL7, UNC13B, RBM3, PIEZO2, HOXB7, HNRNPA3, ARHGAP22, SHCBP1, CD69, DAAM1, ITM2A, SMC4, IDH2, CYFIP2, HPCAL1, ITGB5, HOXB6, TESC, NKX3-1, SEPTIN9, GATA2, EXO1,
NINJ2, SLC1A4, BEX3, CENPM, HOMER2, ADGRE1, ATF6B, PSEN1, MCM10, RAD23B, HDAC9, PTX3, WT1, PPP1R26, CKS1B, PLXND1, ATP8A1, CHEK1, RASGRP3, PLS1, MDFIC, H2BC21, TRAK2, GAMT, MAD2L1,
ARHGAP25, MREG, RPS6KC1, NNT, POLE, KCNK5, PRG3, IL1R2, BANK1, HNRNPD, CCNF, GSN, RTL8C, CCNB1, WASF1, PMAIP1, QPRT, OGG1, ABCB1, FAAH, HNMT, WDR91, ACAA2, HMGCS1, HGF,
B4GALT6, CFH, CRHBP, CD48, UGGT2, BIRC5, RPA1, STAP1, MKI67, SLC24A3, MMP2, VANGL1, CORO2A, RHD, SLC29A3, PBX3, CCNB2, PDGFD, DEFB1, CHD7, SC5D, TMEM106C, DHRS3, ABCG2, SERPINF1,
CAVIN2, ASPH, DDX60, BIK, PLAGL1, CDC25C, HOXA2, SORL1, CHAF1A, TANK, TCEAL9, LTBP1, DRAM1, HOXA7, HOXA4, ACAT1, GNG7, EPS8, ADAMDEC1, CSGALNACT1, HOXB5, SMPDL3A, ACVR1, MEIS1, ALDH4A1,
INSL3, SIDT1, MCM2, FBXO28, CORO1B, SNX11, PTTG1, RRM2, REPS2, HAAO, SERPINB6, VEGFA, STRN3, HLA-DRB6, KIF23, GRB10, TRH, GALC, H2BC4, SNCAIP, UBE2G2, POU4F1, XPA, FOXM1
